Organism: Homo sapiens
Source: DSigDB
Evidence: ChEMBL activity

Targets (1):
- PTGS2 (prostaglandin-endoperoxide synthase 2)

Compound: Valdecoxib
